PPARD
Homo sapiens, Enrichr library Transcription Factor PPIs

Set type: proteins that physically interact with the named protein or belong to its complex

Genes (40):
- APC (APC regulator of Wnt signaling pathway)
- BCL6 (BCL6 transcription repressor)
- DUT (deoxyuridine triphosphatase)
- EIF3I (eukaryotic translation initiation factor 3 subunit I)
- EP300 (EP300 lysine acetyltransferase)
- GADD45A (growth arrest and DNA damage inducible alpha)
- GADD45B (growth arrest and DNA damage inducible beta)
- GADD45G (growth arrest and DNA damage inducible gamma)
- GLUL (glutamate-ammonia ligase)
- HDAC1 (histone deacetylase 1)
- HDAC2 (histone deacetylase 2)
- HDAC3 (histone deacetylase 3)
- HDAC4 (histone deacetylase 4)
- HDAC7 (histone deacetylase 7)
- HSP90AA1 (heat shock protein 90 alpha family class A member 1)
- HSP90AB1 (heat shock protein 90 alpha family class B member 1)
- ITGB5 (integrin subunit beta 5)
- JUP (junction plakoglobin)
- NCOA1 (nuclear receptor coactivator 1)
- NCOA2 (nuclear receptor coactivator 2)
- NCOR1 (nuclear receptor corepressor 1)
- NCOR2 (nuclear receptor corepressor 2)
- NEDD4 (NEDD4 E3 ubiquitin protein ligase)
- NR0B2 (nuclear receptor subfamily 0 group B member 2)
- NRIP1 (nuclear receptor interacting protein 1)
- PEBP1 (phosphatidylethanolamine binding protein 1)
- PRDX6 (peroxiredoxin 6)
- PRKAA1 (protein kinase AMP-activated catalytic subunit alpha 1)
- PRKAA2 (protein kinase AMP-activated catalytic subunit alpha 2)
- PROX1 (prospero homeobox 1)
- PSMG1 (proteasome assembly chaperone 1)
- RELA (RELA proto-oncogene, NF-kB subunit)
- RXRA (retinoid X receptor alpha)
- RXRB (retinoid X receptor beta)
- RXRG (retinoid X receptor gamma)
- SHMT2 (serine hydroxymethyltransferase 2)
- SMAD9 (SMAD family member 9)
- SPEN (spen family transcriptional repressor)
- SRC (SRC proto-oncogene, non-receptor tyrosine kinase)
- TNP1 (transition protein 1)
